# sulfide oxidation, using sulfide:quinone oxidoreductase (GO:0070221)

Organism: Homo sapiens
Source: miEAA, GO Annotations indirect mature

microRNAs (6):
hsa-miR-124-3p hsa-miR-335-5p hsa-miR-1-3p hsa-miR-222-3p hsa-miR-4726-3p hsa-miR-193b-3p
